# SERPINA10

Organism: Homo sapiens
Source: Harmonizome dataset NURSA Protein-Protein Interactions
Set type: interacting protein
Association: protein-protein associations by co-occurrence of proteins in complexes recovered using IP-MS
Measurement: protein complex by immuno-precipitation followed by mass spectrometry

serpin peptidase inhibitor, clade A (alpha-1 antiproteinase, antitrypsin), member 10. The protein encoded by this gene belongs to the serpin family. It is predominantly expressed in the liver and secreted in plasma. It inhibits the activity of coagulation factors Xa and XIa in the presence of protein Z, calcium and phospholipid. Mutations in this gene are associated with venous thrombosis. Alternatively spliced transcript variants have been found for this gene.[provided by RefSeq, May 2010] (NCBI Entrez Gene Database, 51156)

Genes (6):
- CFAP61 (cilia and flagella associated protein 61)
- PICK1 (protein interacting with PRKCA 1)
- H2AC14 (H2A clustered histone 14)
- ZBTB11 (zinc finger and BTB domain containing 11)
- NFYA (nuclear transcription factor Y subunit alpha)
- BRCC3 (BRCA1/BRCA2-containing complex subunit 3)

Link: http://www.ncbi.nlm.nih.gov/gene/51156
